# Late onset neutropenia

Organism: Homo sapiens
Source: DisGeNET, all sources
Class: Disease or Syndrome

Score below 0.1, mostly text-mined (9):
- FCGR3A (Fc gamma receptor IIIa)
- TNFSF13B (TNF superfamily member 13b)
- C1QA (complement C1q A chain)
- CSF2 (colony stimulating factor 2)
- CSF3 (colony stimulating factor 3)
- DDIT3 (DNA damage inducible transcript 3)
- IL6 (interleukin 6)
- TNFSF13 (TNF superfamily member 13)
- ANP32B (acidic nuclear phosphoprotein 32 family member B)

UMLS: C3805247
